Curated Gene Ontology annotations of one organism
Evidence codes: EXP inferred from experiment; ISS sequence or structural similarity

phosphoenolpyruvate-dependent sugar phosphotransferase system (biological process, GO:0009401)
- srlE (PTS system glucitol/sorbitol-specific EIIB component): involved in, ISS

protein-phosphocysteine-sugar phosphotransferase activity (molecular function, GO:0090563)
- srlE: enables, ISS

extracellular region (cellular component, GO:0005576)
- dspE (Type III effector DspE): located in, EXP PMID:19737101; located in, EXP PMID:20110301; located in, EXP PMID:9555912

host cell (cellular component, GO:0043657)
- dspE: located in, EXP PMID:19737101; located in, EXP PMID:20110301; located in, EXP PMID:18705858

Organism: Erwinia amylovora
